Gene list: AGBL4-IT1
Species: Homo sapiens
Database: Enrichr library lncHUB lncRNA Co-Expression
Set type: genes whose expression correlates most with the named gene across public RNA-seq samples
Resource: https://amp.pharm.mssm.edu/lnchub/

Genes (100):
ADAM20 ALMS1 ANAPC4 ANKAR ANKRD26 ANKRD30A ANKRD36 ANKRD36B ANKRD36C BRWD1 CCDC30 CCDC66 CCDC7 CFAP47 CFAP54 CLHC1 CPLANE1 DCDC1 DGKH DNAH11 DNAH12 DNAH14 DNAH6 DNAH7 DYNC2H1
EFCAB6 FAM227A GCC2 GDAP2 HAPSTR1 INO80D INTU KCNRG KIAA0825 KIF27 KMT2C LRRIQ1 MAK MBD5 MON2 N4BP2L2 NEK5 NOTCH2NLA OR13G1 OR14A2 OR1L6 OR2D3 PBOV1 PHC3 PLEKHA3
POU5F2 PTAR1 RANBP17 RC3H1 RFX3 RGPD5 RGPD6 SHPRH SLC9C1 SMAD2 SPATA31G1 SPATA6L SPEF2 SPICE1 STRIP2 STXBP4 TAS2R13 TAS2R19 TAS2R3 TAS2R30 TAS2R31 TAS2R50 TEX50 TEX9 TVP23C
UBN2 ULK4 USP17L7 USP45 VPS13A VPS13B VPS13C WDPCP WDR74 ZBED6 ZBTB37 ZNF283 ZNF407 ZNF451 ZNF460 ZNF483 ZNF484 ZNF493 ZNF518A ZNF546 ZNF678 ZNF717 ZNF782 ZNF891 ZNF91
